GO term: opsin transport
Species: Macaca mulatta
Database: Gene Ontology annotations
Description: The directed movement of an opsin (a G protein-coupled receptor of photoreceptor cells) into, out of or within a cell, or between cells, or within a multicellular organism by means of some agent such as a transporter or pore.
Identifier: GO:0036372
Parent terms: is a protein transport
Aspect: biological process
Evidence codes: IEA electronic annotation

Genes annotated directly (1):
- KIF3B (kinesin family member 3B): involved in, IEA
